Organism: Homo sapiens
Source: miEAA, GO Annotations indirect mature

microRNAs (188):
hsa-miR-361-5p, hsa-miR-222-3p, hsa-miR-455-3p, hsa-miR-4648, hsa-miR-92a-3p, hsa-miR-6884-5p, hsa-miR-1193, hsa-miR-204-5p, hsa-miR-3916, hsa-miR-15b-5p, hsa-miR-920, hsa-miR-1343-5p, hsa-miR-374a-3p, hsa-miR-559, hsa-miR-370-5p, hsa-miR-3911, hsa-miR-324-3p, hsa-miR-147a, hsa-miR-5703, hsa-miR-501-5p, hsa-miR-6758-5p, hsa-miR-499b-5p, hsa-miR-8054, hsa-miR-4516, hsa-miR-548a-5p,
hsa-miR-548w, hsa-miR-548ab, hsa-miR-656-3p, hsa-miR-574-5p, hsa-miR-3144-5p, hsa-miR-485-5p, hsa-miR-1277-5p, hsa-miR-193b-3p, hsa-miR-3127-3p, hsa-miR-548k, hsa-miR-548ad-5p, hsa-miR-6870-5p, hsa-miR-3974, hsa-miR-30e-5p, hsa-miR-6090, hsa-miR-6510-5p, hsa-miR-1278, hsa-miR-548o-5p, hsa-miR-500b-5p, hsa-miR-186-5p, hsa-miR-877-3p, hsa-miR-484, hsa-miR-320a-3p, hsa-miR-5003-5p, hsa-miR-6856-5p,
hsa-miR-582-5p, hsa-miR-3619-5p, hsa-miR-425-5p, hsa-miR-548ay-5p, hsa-miR-6798-5p, hsa-miR-4716-3p, hsa-miR-626, hsa-miR-421, hsa-miR-224-5p, hsa-miR-296-3p, hsa-miR-548ae-5p, hsa-miR-548am-5p, hsa-miR-495-3p, hsa-miR-7-1-3p, hsa-miR-378a-3p, hsa-miR-548au-5p, hsa-miR-6756-3p, hsa-miR-6798-3p, hsa-miR-6716-5p, hsa-miR-4434, hsa-miR-4652-5p, hsa-miR-370-3p, hsa-miR-548y, hsa-miR-4688, hsa-miR-6794-5p,
hsa-miR-4300, hsa-miR-4298, hsa-miR-3117-5p, hsa-miR-3650, hsa-miR-493-3p, hsa-miR-331-3p, hsa-miR-548ar-5p, hsa-miR-6832-5p, hsa-miR-17-3p, hsa-miR-6726-5p, hsa-miR-185-5p, hsa-miR-5698, hsa-miR-1233-5p, hsa-miR-148a-3p, hsa-miR-219a-2-3p, hsa-miR-4801, hsa-miR-1238-5p, hsa-miR-939-5p, hsa-miR-5590-5p, hsa-miR-550a-3p, hsa-miR-6873-5p, hsa-miR-644a, hsa-miR-4723-5p, hsa-miR-548ap-5p, hsa-miR-3675-5p,
hsa-miR-4531, hsa-miR-505-5p, hsa-miR-1226-3p, hsa-miR-101-3p, hsa-miR-6722-3p, hsa-miR-1909-3p, hsa-miR-769-5p, hsa-miR-93-3p, hsa-miR-548d-5p, hsa-miR-23a-3p, hsa-miR-548c-5p, hsa-miR-183-5p, hsa-miR-200c-5p, hsa-let-7b-5p, hsa-miR-548ak, hsa-miR-6827-5p, hsa-miR-4731-3p, hsa-miR-4677-3p, hsa-miR-7111-5p, hsa-miR-214-3p, hsa-miR-4641, hsa-miR-185-3p, hsa-miR-548j-5p, hsa-miR-4732-5p, hsa-miR-371a-5p,
hsa-miR-6499-3p, hsa-miR-548bb-5p, hsa-miR-4724-5p, hsa-miR-194-3p, hsa-miR-6810-5p, hsa-miR-3943, hsa-miR-760, hsa-miR-6893-3p, hsa-miR-1302, hsa-miR-148b-3p, hsa-miR-10a-5p, hsa-miR-6743-5p, hsa-miR-6876-3p, hsa-miR-4530, hsa-miR-362-5p, hsa-miR-6867-5p, hsa-miR-548as-5p, hsa-miR-25-3p, hsa-miR-497-3p, hsa-miR-181d-5p, hsa-miR-34c-5p, hsa-miR-382-3p, hsa-miR-141-5p, hsa-miR-375-3p, hsa-miR-4283,
hsa-miR-889-3p, hsa-miR-6859-5p, hsa-miR-7847-3p, hsa-miR-17-5p, hsa-miR-6778-5p, hsa-miR-4489, hsa-miR-548h-5p, hsa-miR-4257, hsa-miR-3674, hsa-miR-1323, hsa-miR-6826-3p, hsa-miR-3133, hsa-miR-5591-5p, hsa-miR-2115-3p, hsa-miR-7-2-3p, hsa-miR-30c-5p, hsa-miR-548i, hsa-miR-4679, hsa-miR-6755-3p, hsa-miR-5688, hsa-miR-6847-5p, hsa-miR-3125, hsa-miR-761, hsa-miR-152-3p, hsa-miR-139-5p,
hsa-miR-4703-3p, hsa-miR-548av-5p, hsa-miR-335-5p, hsa-miR-548aq-5p, hsa-miR-548l, hsa-miR-615-3p, hsa-miR-634, hsa-miR-548b-5p, hsa-miR-600, hsa-miR-1244, hsa-miR-16-5p, hsa-miR-3191-3p, hsa-miR-6770-5p

microRNA set: dendritic growth cone (GO:0044294)
